Transcription factor: FOXD4L4 (forkhead box D4 like 4)
Species: Homo sapiens
Database: ChEA3 tissue library, retina
Content: genes co-expressed with the factor in samples of this tissue

Co-expressed genes (300):
FOXD4L1, FOXD4, PFN1P6, SNX18P25, RHOQP1, SNX18P7, ACTL8, RP1-228P16.1, PFN1P3, PGAM1P10, H4C10P, TSACC, CTC-436P18.5, RP11-706C16.13, RP3-481F12.1, CH17-270A2.2, SUMO2P14, AP000648.6, RP11-224O19.4, RP11-270L13.1, RP11-63K6.1, ROBO2P1, DEFB133, DUX4L1, DUX4L2,
DUX4L3, DUX4L5, DUX4L6, RPS3AP17, RP11-269M20.2, CYCSP29, KNOP1P4, RP11-173E2.1, TRIAP1P1, TGIF2P1, RP11-499P1.1, RP11-415H23.4, RP13-225O21.5, RP4-668E10.2, IFIT1P1, IL2, NIPA2P1, OR2W6P, RP11-310A13.2, RP11-32P22.1, TPMTP2, F12, RP11-602M11.4, RP11-956A19.1, AC006499.4,
ACTG1P20, RP11-479I16.2, OSTCP8, MRPL35P3, DNAJC19P6, ARAFP3, RP11-432I13.5, RP11-641C17.3, PFN1P8, UROC1, ARL2BPP4, NR5A1, HMGB1P46, RP4-735N21.1, RPL7L1P2, RP11-422P24.9, RP11-9E13.4, RP11-165N19.2, HMGB3P4, CTD-2007F2.1, RP4-668E10.3, SHISAL2B, OR2B2, RP11-71H17.1, RP11-449H3.2,
RP11-214O14.1, RP11-293G6__B.8, CNN2P10, DPRXP1, EGR4, RP11-5A11.2, RP11-345I18.4, FKBP1AP3, RP11-393M18.5, H1-6, RP11-708L7.9, OSTCP1, AMN, ZMYND19P1, AC068135.1, RP11-641C17.4, RP11-49G2.4, RAP1BP2, NMD3P1, SCOCP1, RP11-10A2.1, AC080002.1, RP11-746P2.6, CICP5, C9orf43,
RP11-484M3.5, CENPS-CORT, RP11-18B3.2, PPIHP1, SUN3, PDCD11, COQ10BP2, HNRNPCP1, RPL7P39, RCC2P6, RP11-430C7.2, DDN, RP11-534P19.1, NUDT19P5, KLF4P1, KRT18P7, RP11-801G16.2, AC090945.1, RP11-819M15.1, RP11-556G22.1, RP11-6B6.3, RP11-342F17.1, LRRC26, KARS1P1, DHFRP2,
TUBA3D, EDDM3CP, GS1-124K5.8, C3orf80, TRIM60P17, RPL7P25, OR13Z3P, RP11-119H12.4, RP11-109N23.6, GPR151, RP11-293A21.2, DCAF4, RP11-445P19.2, PHKA1P1, CTD-2108O9.4, RP11-1H8.1, RP11-390G14.1, REP15, NPFF, SLC45A3, CBLIF, RP11-5A11.1, MTATP6P30, AC011406.2, RPL23AP64,
RPL35AP23, RP1-39G22.4, RP3-468K18.6, FAM201B, MROH9, RP11-1217F2.22, CTD-2651C21.3, RP11-480G3.1, RP11-478C6.2, ZDHHC23, RNF103-CHMP3, PLAC8L1, RP1-179N16.3, RP5-994D16.12, FTLP8, SNRPBP1, HSPA8P3, EIF4A1P11, RP11-424E7.3, RP11-134G8.2, KLRG2, CHMP4BP1, RP11-133N21.7, CTD-2526L21.3, RP1-66H9.1,
SLC66A2P1, RP11-392O18.2, MTND1P36, H2AC10P, MTCO3P15, RP11-493G17.4, RCC2P4, CTD-2560C21.1, RP11-288D15.1, TATDN2P2, AL162151.3, AC064850.4, FDPSP1, RP11-577H5.1, FMO8P, RP11-39E3.4, H1-12P, DFFBP1, PABPC1P1, TBC1D4, AC006499.1, CTC-422A18.2, RP11-241F15.10, OCLM, DUTP1,
NCR3LG1, FMO10P, RP11-735A19.2, RPL4P2, RP11-365D9.1, RPS7P7, RP11-520B13.8, CFAP157, HNRNPMP1, CTD-2083E4.5, CICP16, PSMA3P1, RAB5CP1, PRAMEF9, RPL3P4, RP11-529H22.1, RP11-810D13.1, ANKRD18CP, RP4-581O6.1, RP1-62D2.4, NDUFAF4P4, RP11-119H12.5, KCNH3, COX6B1P5, RP11-432I13.6,
GNL3LP1, RP11-334A14.2, RP5-864K19.6, FAM86C1P, VENTXP3, U91328.2, RP4-714D9.4, LDHAL6FP, BRD7P4, TCEA1P4, TRBV29OR9-2, RPL5P8, MARK2P15, KLHL17, RP11-1281K21.2, BEND3P3, RP11-2H8.4, RP3-520B18.1, HUS1B, GTPBP4, CTD-2266L18.1, RP11-109N23.5, RP11-365D23.2, AC073415.2, AURKAP1,
EIF1P1, CRISP2, RP11-381E24.4, BNIP3P42, CYCSP10, RP11-384B12.3, RP11-405P11.1, RP11-173A8.2, RP11-424C20.2, RP11-406H23.5, RP11-295P9.2, RP3-366N23.4, RP11-114F3.5, CTD-2285G11.1, TRIM51CP, SETP10, CTD-2302E22.5, RP11-173A6.2, RP11-432M8.8, RPL23AP67, RP11-271C24.3, RP1-99E18.2, ADGRF3, RP11-62C3.8, AC021876.4,
AC090625.1, RP11-324E6.4, PUS7, RP11-101O6.2, NOLC1, DUTP6, CCNL2P1, RP11-20L24.1, RP13-395E19.4, RP11-109L13.5, ZNF696, LAGE3P1, MTND5P40, CDC123, AC138517.5, RP5-1142J19.2, RP11-384B12.2, OR13A1, ATAD3B, SLC10A1, OR13Z1P, RP11-241I20.1, RP11-423F24.3, FBXL6, OR5H4P
